Disease: amyotrophic lateral sclerosis type 8
Species: Xenopus tropicalis
Database: Alliance of Genome Resources disease annotations
Description: An amyotrophic lateral sclerosis that has material basis in mutation in the VAPB gene on chromosome 20.
Identifier: DOID:0050752
Synonyms: ALS8; amyotrophic lateral sclerosis 8
Parent terms: is a amyotrophic lateral sclerosis
Evidence codes: IEA electronic annotation

Associated genes (2):
- vapa (VAMP associated protein A): implicated via orthology, IEA based on SCS2 (Sce), SCS22 (Sce), Vap33 (Dme)
- vapb (VAMP (vesicle-associated membrane protein)-associated protein B and C): implicated via orthology, IEA based on SCS2 (Sce), SCS22 (Sce), VAPB (Hsa), Vap33 (Dme)
